Organism: Homo sapiens
Source: Enrichr library Rare Diseases GeneRIF ARCHS4 Predictions
Set type: genes associated with a disease
Resource: https://www.ncbi.nlm.nih.gov/gene/about-generif

Genes (200):
FTL, MMP19, MOB3C, CTSB, DRAM1, OSCAR, TNFRSF1B, RNF19B, CD163, IFI30, OGFR, ACP5, ACOD1, NEURL3, ADORA2A, NPC2, C3AR1, RSAD2, LYN, HLA-DRB1, CMPK2, LILRB4, TICAM1, CYBB, IER3,
SECTM1, ARHGAP31, TLR8, ISG20, SIRPA, PIK3AP1, SLC43A2, IRF5, SLC2A6, CCR5, GRAMD1A, APOBR, IL10RA, LACTB, CREG1, SQOR, PARP14, ZNFX1, TRAF1, FCGRT, C1QA, PFKFB3, CD86, CD40, BCL3,
CTSH, CD4, CD68, LGALS9, MX2, STAB1, EHD1, GBP1, GPR84, LY96, IL27, PML, OAS1, RELB, ICAM1, FCER1G, IRAK2, PIK3R5, CD274, PARP12, SOCS1, RHOG, OASL, EPSTI1, MSC,
LCP2, LITAF, TYMP, TBXAS1, ITGAX, TNFAIP8, TNFRSF14, C5AR1, PLA2G7, APOL3, NCF2, TFEC, LILRB2, METRNL, CMKLR1, CTSS, BCL2A1, CD83, CD80, HELZ2, STX11, AMPD3, SIGLEC1, PILRA, NCKAP1L,
GBP2, CSF1R, VSIG4, SLAMF7, MYO9B, IL1RN, MAN2B1, CEBPB, LAP3, AIF1, PLEKHO2, LGMN, SAMSN1, IRF7, SPHK1, IFI35, PTAFR, LILRB5, IL10, MYO1G, NFKB2, LILRB3, CCR1, ACSL1, NINJ1,
LILRB1, PIM3, RNASE1, TRIM25, CTSZ, ADGRE2, PLAUR, SOD2, TLR2, TOM1, CD53, IL15RA, DHX58, CYBA, TNF, MGAT1, FOLR2, OAS2, HCLS1, CXCL16, SIGLEC9, FLVCR2, SRC, THEMIS2, NPL,
SLAMF1, NFKB1, ARAP1, TNIP1, TNFAIP2, PRKCD, RAB7B, LAPTM5, CCL3L3, TCIRG1, IFIT3, SPI1, NOD2, IFNGR2, GRN, IFIH1, VASP, SOCS3, C1QC, PPP1R18, AOAH, CD14, VAV1, HCK, TYROBP,
NIPAL4, ZC3H12A, GPR132, PLEKHO1, UNC93B1, SBNO2, ADPRH, ADA2, CASP5, FPR3, STAT5A, EFHD2, CAPG, CYTH4, PSAP, HLA-A, CCRL2, GM2A, TAP1, NFKBIE, ELF4, LILRA3, SLC15A3, EMILIN2, LILRA6

Set: Subacute sclerosing panencephalitis
